Gene list: H3K9ac_Rectal Mucosa (part 2 of 2)
Species: Homo sapiens
Database: Harmonizome dataset Roadmap Epigenomics Histone Modification Site Profiles
Set type: histone modification site profile
Association: gene-histone modification site profile associations by modification of histone near gene in cell or tissue
Measurement: histone DNA-binding by ChIP-seq

Genes, continued:
MYO9A, MYRF, MYRIP, MZF1, MZT2B, N4BP2L2, NAA20, NAA25, NACC1, NACC2, NADK, NAGPA, NANP, NAP1L2, NAP1L5, NAPRT, NAPSB, NARF, NBAS, NBEA, NBPF3, NBR2, NCAPH2, NCEH1, NCK1,
NCKAP1L, NCOA7, NCSTN, NDC80, NDE1, NDNF, NDUFA1, NDUFA12, NDUFA13, NDUFA3, NDUFA6, NDUFA8, NDUFA9, NDUFAB1, NDUFAF1, NDUFAF2, NDUFAF8, NDUFB11, NDUFB5, NDUFB7, NDUFS5, NDUFS7, NDUFS8, NDUFV1, NDUFV3,
NECAP1, NEDD4, NEDD4L, NEDD9, NEGR1, NEIL3, NEK5, NELFA, NEO1, NES, NETO2, NEURL3, NEXN, NFATC2, NFATC4, NFKBIB, NFXL1, NGLY1, NHLRC3, NHSL3, NID2, NINL, NIPA2, NIPAL3, NIPSNAP1,
NIPSNAP2, NISCH, NIT2, NKAP, NKRF, NLE1, NLK, NLRC3, NLRP14, NMD3, NME9, NMNAT1, NMNAT3, NMRAL2P, NMRK1, NNT, NOC3L, NOCT, NOL10, NOL11, NOL9, NOP14, NOP9, NOXA1, NPAS3,
NPAT, NPHP1, NPHP3, NPHP3-ACAD11, NPHP3-AS1, NPNT, NPR2, NPRL3, NPY1R, NQO2, NR2C2AP, NRADDP, NRGN, NRN1, NRP1, NSD1, NSDHL, NSMCE3, NSMCE4A, NSMF, NSRP1, NSUN3, NT5C3A, NT5C3B, NT5DC1,
NT5M, NTAQ1, NTF3, NTN4, NUB1, NUBP1, NUDC, NUDCD1, NUDT1, NUDT13, NUDT17, NUDT18, NUDT19, NUDT5, NUDT6, NUDT7, NUDT9, NUP107, NUP133, NUP155, NUP214, NUP35, NUP85, NUP88, NUSAP1,
NVL, NXPE2, NXPH3, NXT1, OAS3, OBI1, OCIAD2, ODF2L, OGDH, OIP5, OLA1, OLFML2B, OPA3, OPHN1, OPRL1, ORC1, ORC4, ORMDL1, ORMDL2, ORMDL3, OSBP2, OSBPL1A, OSBPL8, OSCP1, OSGEPL1,
OSGIN2, OSMR, OSTF1, OTUD4, OTUD6B, OTULINL, OVOL1, OXLD1, OXR1, OXSM, OXSR1, P2RX6, P3H1, PACRG, PACRGL, PACSIN3, PAICS, PAK1IP1, PAK2, PAK6-AS1, PALB2, PALM2AKAP2, PANK4, PAPSS1, PARD6A,
PARL, PARM1, PARP14, PARP2, PARP3, PARPBP, PARS2, PASK, PATJ, PAXIP1, PBDC1, PBK, PC, PCBP1, PCCA, PCCB, PCDH7, PCED1A, PCGF2, PCLAF, PCMTD1, PCNA-AS1, PCOTH, PCSK4, PDAP1,
PDCD10, PDCD11, PDCD2L, PDCD4, PDCD5, PDCL, PDCL3, PDGFRL, PDHX, PDP1, PDP2, PDXDC2P-NPIPB14P, PEAK1, PEBP1, PEG10, PELI2, PEMT, PEPD, PET100, PEX1, PEX11G, PEX13, PFDN1, PFKFB2, PGAM2,
PGAP1, PGAP3, PGBD2, PGD, PGM1, PGM2, PGM2L1, PGRMC1, PHC1, PHETA1, PHF11, PHF20, PHF20L1, PHF6, PHKA2, PHKB, PHLDB2, PHOSPHO1, PHYKPL, PIGA, PIGF, PIGK, PIGP, PIGU, PIGW,
PIGY, PIK3CA, PILRB, PIN4, PINK1, PIP4K2B, PIP4P2, PITPNC1, PITPNM1, PJA1, PJA2, PJVK, PKD2L2, PKIA, PKN3, PLA2G12A, PLA2G2A, PLA2G4C, PLA2G4F, PLA2R1, PLAAT5, PLAT, PLCG1, PLD3, PLEK,
PLEK2, PLEKHA8, PLEKHM1P1, PLEKHM3, PLEKHO2, PLGRKT, PLIN3, PLK4, PLOD2, PLPBP, PM20D2, PMS1, PMS2P1, PMS2P4, PMS2P5, PNO1, POC5, PODXL, POGLUT2, POLE4, POLL, POLM, POLR1A, POLR1D, POLR1F,
POLR1G, POLR2B, POLR2F, POLR2J3, POLR2J4, POLR3C, POLR3D, POLR3F, POLR3G, POLR3H, POM121, POM121C, POMZP3, POP1, PORCN, POT1, PPARA, PPAT, PPFIA1, PPFIBP2, PPIA, PPIC, PPID, PPIL2, PPIL4,
PPM1H, PPM1K, PPME1, PPP1R12B, PPP1R13B, PPP1R13L, PPP1R26, PPP1R3C, PPP1R3F, PPP1R7, PPP1R9A, PPP2CB, PPP2R3B, PPP2R5C, PPP4R1L, PPP4R3B, PPP4R4, PQBP1, PRAF2, PRDX4, PRDX6, PRECSIT, PRELID2, PRELID3B, PREPL,
PRIM2, PRKAA1, PRKACB, PRKAG2, PRKAR2B, PRKCE, PRKG1, PRKRA, PRKRIP1, PRMT2, PRMT9, PROSER1, PROSER3, PROX1, PRPF3, PRPF38A, PRPF40A, PRPF6, PRR15L, PRR16, PRR19, PRR5-ARHGAP8, PRRC2C, PRRG1, PRRG4,
PRXL2C, PSEN1, PSIP1, PSMA3-AS1, PSMA4, PSMA7, PSMB2, PSMB5, PSMC1, PSMD10, PSMD13, PSMD3, PSMD4, PSME3IP1, PSME4, PSMG1, PSRC1, PTAR1, PTBP3, PTCD3, PTGER4, PTGR2, PTGS1, PTGS2, PTK2,
PTK6, PTOV1, PTPDC1, PTPN12, PTPN3, PTPN7, PTPRM, PTRH1, PTRHD1, PTS, PTTG1, PTTG1IP, PUDP, PURG, PUS10, PUS3, PVRIG, PWP1, PXMP2, PXMP4, PXT1, PYGL, QDPR, QNG1, QRSL1,
QTMAN, QTRT1, QTRT2, R3HCC1, R3HDM1, R3HDM4, RAB11A, RAB11FIP3, RAB15, RAB18, RAB28, RAB2B, RAB33B, RAB36, RAB3A, RAB4A, RAB5A, RABGEF1, RABIF, RABL2A, RACK1, RAD18, RAD51, RAD51C, RAET1E,
RAI14, RALBP1, RALGPS1, RAMAC, RAMP1, RANBP1, RANBP2, RANBP9, RAPGEF5, RAPH1, RARG, RARRES1, RASA1, RASD1, RASD2, RASSF8, RAVER1, RBAK, RBAK-RBAKDN, RBBP4, RBBP8, RBFA, RBFOX2, RBIS, RBM10,
RBM12B-AS1, RBM15, RBM15B, RBM18, RBM23, RBM24, RBM38, RBM41, RBM43, RBM45, RBM48, RBM7, RBMX, RBMX2, RBX1, RCAN1, RCBTB1, RCC1L, RCE1, RCHY1, RCN1, RCN2, RCOR1, RCOR3, RDX,
RECQL, RECQL5, REEP2, RELA, RENBP, RER1, RETREG1, RETSAT, REV1, REXO1, REXO4, RFC1, RFC3, RFC4, RFC5, RFNG, RFT1, RFWD3, RFX3, RGL3, RGS19, RHEBL1, RHEX, RHNO1, RHOT2,
RHPN1, RHPN1-AS1, RIBC1, RIC8B, RIDA, RIMOC1, RINL, RIOK1, RIOK3, RIPK4, RIPOR2, RITA1, RMI1, RMND5A, RMND5B, RNASE7, RNASE8, RNF113A, RNF115, RNF13, RNF139, RNF141, RNF145, RNF146, RNF152,
RNF223, RNF32, RNF32-DT, RNF34, RNF5P1, RNLS, RNPC3, RNPEP, RNU11, RNU6ATAC, ROGDI, ROM1, RPAIN, RPAP3, RPGR, RPGRIP1L, RPL10, RPL13AP20, RPL22, RPL22L1, RPL23AP7, RPL24, RPL26L1, RPL28, RPL31,
RPL32P3, RPL39L, RPL4, RPL5, RPN2, RPP25L, RPP40, RPPH1, RPRD1A, RPRD1B, RPS13, RPS5, RPS6KB1, RPS6KC1, RPUSD1, RRAGA, RRM2, RRN3, RRN3P3, RRP1, RRP15, RRP7A, RSF1, RSL1D1, RSPH3,
RSPH4A, RSPRY1, RTEL1, RTEL1-TNFRSF6B, RTKN2, RTL8A, RTN4IP1, RUBCN, RUBCNL, RUNDC3B, RUSC1-AS1, RUSC2, RUVBL1, RWDD1, S100P, S100PBP, S1PR4, SACK1H, SAFB, SAFB2, SALL1, SAMD12, SAMD5, SAP130, SAP18,
SAP30, SAP30BP, SARNP, SAT2, SAXO6, SBDS, SBK1, SCAF4, SCAF8, SCAMP1, SCAND3, SCAP, SCARNA16, SCFD1, SCGB1C1, SCIN, SCN5A, SCO1, SCRN2, SCYL3, SDAD1, SDC3, SDCBP, SDF2L1, SDF4,
SDHAF1, SDHAF4, SDHAP1, SDHB, SDHD, SDR42E1, SDSL, SEC11A, SEC11C, SEC23A, SEC24D, SEC31A, SEC61A2, SEC61G, SELENOF, SELENOI, SELENOK, SELENOM, SELENOT, SEMA4D, SEMA4F, SENP3, SENP3-EIF4A1, SEPTIN10, SEPTIN2,
SEPTIN7P2, SEPTIN7P9, SEPTIN8, SERGEF, SERHL2, SERINC3, SERP1, SERPINB8, SERPINI1, SERTAD3, SERTAD4, SETBP1, SETD4, SETD9, SETDB1, SF1, SF3A1, SF3B3, SFR1, SFSWAP, SFXN2, SFXN4, SGCE, SGIP1, SGK2,
SGPP1, SGSM1, SH2D1A, SH2D4A, SH3BGR, SH3D19, SH3GL1, SH3GLB1, SH3RF3, SH3TC1, SHARPIN, SHBG, SHFL, SHISA5, SHISAL2A, SHLD1, SHMT1, SHMT2, SHOC2, SHROOM4, SIDT2, SIKE1, SIPA1L3, SKA1, SKIDA1,
SLA2, SLAIN2, SLBP, SLC10A7, SLC12A2, SLC12A8, SLC12A9, SLC16A10, SLC16A13, SLC16A2, SLC16A6, SLC16A9, SLC17A5, SLC1A1, SLC20A1, SLC20A2, SLC22A5, SLC25A1, SLC25A12, SLC25A14, SLC25A16, SLC25A21, SLC25A27, SLC25A29, SLC25A32,
SLC25A34, SLC25A38, SLC25A4, SLC25A46, SLC25A5, SLC25A51, SLC26A1, SLC29A2, SLC2A12, SLC2A4, SLC2A5, SLC2A6, SLC30A9, SLC31A1, SLC33A2, SLC35A5, SLC35D4, SLC35G2, SLC35H1, SLC36A4, SLC38A6, SLC38A7, SLC39A11, SLC39A3, SLC39A6,
SLC39A9, SLC40A1, SLC49A4, SLC60A2, SLC66A1, SLC66A3, SLC67A2, SLC6A9, SLC71A3P, SLC75A1, SLC7A11, SLC7A2, SLC7A7, SLC8B1, SLC9A2, SLC9A3-OT1, SLC9A8, SLC9A9, SLC9B2, SLFN12L, SLFN13, SLFN5, SLIRP, SLIRP-OT1, SLMO2-ATP5E,
SLTM, SMAP2, SMARCA4, SMARCAL1, SMARCD1, SMCHD1, SMCO4, SMCR5, SMG1, SMIM29, SMIM7, SMPD2, SMURF2, SMYD2, SMYD4, SNAP29, SNAPC2, SNAPIN, SNCAIP, SNORA17A, SNORA26, SNORA37, SNORA44, SNORA57, SNORA62,
SNORA63, SNORA81, SNORD12B, SNORD28, SNORD29, SNORD32A, SNORD45A, SNORD51, SNORD58C, SNORD59A, SNORD65, SNORD68, SNORD72, SNORD87, SNRPC, SNRPE, SNTA1, SNX13, SNX19, SNX2, SNX3, SNX7, SOAT1, SOCS4, SOCS5,
SOD2, SORD, SOWAHC, SOX12, SOX30, SOX4, SOX5, SPAG1, SPAG5, SPAG5-AS1, SPART-AS1, SPAST, SPATA33, SPC25, SPECC1, SPECC1L, SPEF2, SPI1, SPIB, SPICE1, SPIDR, SPIN1, SPIN2B, SPIN3, SPIRE1,
SPOPL, SPOUT1, SPRY3, SPTBN5, SPTLC1, SPTY2D1, SRD5A3, SRFBP1, SRGAP3, SRRD, SRSF11, SRSF12, SSBP1, SSBP2, SSH3, SSR2, SSR4, ST20, ST3GAL3, ST3GAL5, ST3GAL6, ST6GALNAC2, ST6GALNAC3, ST6GALNAC4, ST7-AS1,
ST7-OT4, ST8SIA1, STAG3L2, STAG3L4, STAM, STAMBP, STARD4, STARD5, STARD9, STAT3, STAU2, STEAP1, STING1, STK11IP, STK25, STK26, STPG2, STRIP2, STX12, STX2, STX8, STXBP1, SUGCT, SUGP1, SUGP2,
SUGT1P1, SULT1A2, SUMF1, SUMO3, SUOX, SUPT20H, SUPT3H, SUV39H1, SUZ12, SVBP, SVEP1, SVIP, SWAP70, SYCE3, SYDE1, SYDE2, SYNCRIP, SYNGR4, SYNRG, SYT13, SZRD1, SZT2, TAB1, TACO1, TADA1,
TADA2A, TADA2B, TAF1, TAF13, TAF1A, TAF2, TAF3, TAF4, TAF6L, TAF9, TAFAZZIN, TAMM41, TANK, TAOK1, TARS3, TASOR2, TASP1, TBC1D10A, TBC1D16, TBC1D2, TBC1D25, TBC1D32, TBC1D7, TBC1D9B, TBCA,
TBCC, TBCE, TBCEL, TBCK, TBL2, TBP, TCAF1, TCEAL1, TCEAL8, TCEAL9, TCIM, TCN2, TCTN2, TDG, TDRKH, TEAD2, TEAD4, TEC, TECPR1, TEDC2, TEKT3, TELO2, TEN1, TEN1-CDK3, TENT5B,
TERF2, TESK1, TET2, TEX22, TEX261, TEX9, TFAP4, TFCP2, TFPT, TGIF2-RAB5IF, THADA, THAP12, THAP6, THAP9, THBD, THBS2, THBS3, THEM4, THEM6, THNSL1, THNSL2, THOC2, THOC7, THRB, THSD1P1,
THUMPD3, TICAM1, TICRR, TIFA, TIGD7, TIMM13, TIMM17B, TIMM44, TIMM8B, TIMP1, TIMP4, TIPRL, TJAP1, TLCD3A, TLCD4-RWDD3, TLR2, TLR3, TM4SF5, TM9SF3, TMCO1, TMED1, TMEM116, TMEM120A, TMEM126A, TMEM126B,
TMEM128, TMEM143, TMEM144, TMEM14A, TMEM14B, TMEM158, TMEM160, TMEM161A, TMEM161B, TMEM168, TMEM17, TMEM18, TMEM184A, TMEM185A, TMEM200B, TMEM203, TMEM219, TMEM237, TMEM250, TMEM255B, TMEM256, TMEM256-PLSCR3, TMEM267, TMEM35B, TMEM38B,
TMEM44, TMEM50A, TMEM63A, TMEM68, TMEM72, TMEM94, TMEM97, TMLHE, TMT1B, TMTC3, TMTC4, TMUB2, TMX2, TMX2-CTNND1, TMX4, TNC, TNFRSF10A, TNFSF8, TNKS, TNKS2, TOMM40, TOMM5, TONSL, TOP1MT, TOP2A,
TOP6BL, TOPBP1, TOPORS, TOR2A, TOR3A, TOX4, TP53, TP53BP1, TP53BP2, TP53TG1, TPBG, TPGS2, TPK1, TPRG1L, TPRKB, TPST2, TPX2, TRADD, TRAP1, TRAPPC12, TRAPPC13, TRAPPC2B, TRAPPC2L, TRAPPC5, TRAPPC8,
TREML2, TRIM21, TRIM23, TRIM36, TRIM37, TRIM44, TRIM6-TRIM34, TRIM61, TRIM9, TRIP11, TRIP12, TRIP6, TRIQK, TRIT1, TRMO, TRMT10A, TRMT10B, TRMT10C, TRMT2A, TRMT6, TRNAU1AP, TRO, TROAP, TRPC1, TRPC4AP,
TRPM7, TSACC, TSC22D4, TSEN15, TSEN34, TSLIG3A, TSLIG3B, TSLIG3C, TSN, TSPAN12, TSPAN17, TSPAN9, TSR1, TTC1, TTC14, TTC16, TTC3, TTC33, TTC39B, TTC39C, TTF1, TTF2, TTI1, TTK, TTLL11,
TTPA, TTPAL, TUBA1A, TUBA1B, TUBB3, TUBB6, TUBD1, TUBE1, TUBG1, TUBGCP4, TUG1, TUT7, TVP23B, TWF2, TWIST2, TWNK, TXLNG, TXNDC16, TXNDC17, TXNL4A, TXNRD1, TXNRD2, TYK2, TYMSOS, TYW1B,
TYW2, TYW3, TYW5, U2AF1, UACA, UBA6, UBAC2-AS1, UBE2C, UBE2D1, UBE2D4, UBE2F, UBE2F-SCLY, UBE2M, UBE2Q2P1, UBE2R2, UBE2S, UBE2W, UBE4A, UBE4B, UBFD1, UBL5, UBN2, UBR1, UBTD2, UBXN2A,
UBXN8, UCK2, UCKL1-AS1, UFL1, UFM1, UGGT2, ULK4, UNKL, UPF3A, UPP1, UQCC1, UQCC6, UQCRH, URB1, URB1-DT, URGCP, USB1, USE1, USP10, USP27X, USP34, USP40, USP42, USP43, USP53,
USP6NL, UST, UTP14A, UTP15, UTP20, UTP6, VAC14, VAMP2, VAMP3, VASN, VAT1, VAV2, VAX2, VIL1, VIRMA, VKORC1, VMA22, VPS13B, VPS13D, VPS16, VPS18, VPS26A, VPS28, VPS35L, VPS39,
VPS4A, VPS53, VRK2, VRK3, VTI1B, VTRNA1-1, WAPL, WAS, WASHC2C, WASHC3, WBP2, WBP2NL, WDFY3, WDFY3-AS2, WDHD1, WDPCP, WDR12, WDR13, WDR18, WDR24, WDR33, WDR45, WDR53, WDR6, WDR7,
WDSUB1, WIPF2, WIPI1, WNK1, WNT10A, WRAP73, WRN, XAB2, XDH, XKR6, XPA, XPNPEP1, XPO1, XPO4, XPOT, XPR1, XXYLT1, XYLT2, YAE1, YAP1, YARS2, YBX2, YDJC, YIPF4, YIPF6,
YJU2, YME1L1, YPEL2, YY1, ZBED5, ZBTB18, ZBTB20, ZBTB21, ZBTB40, ZC3H15, ZC3H18, ZC3H6, ZC3H7B, ZC3HAV1L, ZC4H2, ZCCHC14, ZCCHC4, ZCCHC8, ZDHHC1, ZDHHC12, ZDHHC16, ZDHHC4, ZDHHC9, ZEB1, ZFAND3,
ZFAND4, ZFP1, ZFP28, ZFP30, ZFP36, ZFP37, ZFP64, ZFP69B, ZFTRAF1, ZFYVE26, ZFYVE27, ZGPAT, ZGRF1, ZKSCAN7, ZMAT3, ZNF10, ZNF100, ZNF106, ZNF112, ZNF132, ZNF133, ZNF134, ZNF135, ZNF14, ZNF141,
ZNF142, ZNF143, ZNF146, ZNF154, ZNF160, ZNF169, ZNF174, ZNF175, ZNF180, ZNF189, ZNF20, ZNF204P, ZNF214, ZNF215, ZNF221, ZNF222, ZNF223, ZNF226, ZNF23, ZNF230, ZNF239, ZNF25, ZNF250, ZNF26, ZNF260,
ZNF266, ZNF273, ZNF274, ZNF28, ZNF281, ZNF283, ZNF284, ZNF286A, ZNF292, ZNF30, ZNF300P1, ZNF317, ZNF331, ZNF333, ZNF33A, ZNF35, ZNF350, ZNF354C, ZNF358, ZNF37A, ZNF37BP, ZNF382, ZNF384, ZNF396, ZNF398,
ZNF408, ZNF41, ZNF414, ZNF415, ZNF417, ZNF420, ZNF425, ZNF426, ZNF43, ZNF433, ZNF436, ZNF438, ZNF440, ZNF441, ZNF442, ZNF443, ZNF445, ZNF449, ZNF45, ZNF454, ZNF461, ZNF462, ZNF468, ZNF470, ZNF480,
ZNF485, ZNF486, ZNF487, ZNF488, ZNF491, ZNF492, ZNF497, ZNF502, ZNF506, ZNF510, ZNF513, ZNF518B, ZNF519, ZNF525, ZNF527, ZNF528, ZNF529, ZNF540, ZNF544, ZNF547, ZNF548, ZNF551, ZNF555, ZNF559-ZNF177, ZNF562,
ZNF564, ZNF566, ZNF569, ZNF57, ZNF571, ZNF572, ZNF573, ZNF577, ZNF579, ZNF584, ZNF585A, ZNF585B, ZNF594, ZNF599, ZNF600, ZNF605, ZNF607, ZNF608, ZNF610, ZNF611, ZNF613, ZNF614, ZNF615, ZNF616, ZNF620,
ZNF621, ZNF623, ZNF629, ZNF653, ZNF660, ZNF667, ZNF670, ZNF670-ZNF695, ZNF674, ZNF675, ZNF677, ZNF680, ZNF689, ZNF691, ZNF697, ZNF7, ZNF701, ZNF702P, ZNF706, ZNF707, ZNF717, ZNF726, ZNF737, ZNF74, ZNF747,
ZNF749, ZNF75A, ZNF761, ZNF763, ZNF765, ZNF772, ZNF774, ZNF780B, ZNF781, ZNF788P, ZNF79, ZNF793, ZNF800, ZNF804A, ZNF81, ZNF813, ZNF816, ZNF816-ZNF321P, ZNF84, ZNF841, ZNF845, ZNF846, ZNF85, ZNF875, ZNF878,
ZNF880, ZNHIT3, ZNHIT6, ZSCAN12, ZSCAN20, ZSCAN21, ZSCAN23, ZSCAN32, ZW10, ZWINT, ZYG11B
